Organism: Homo sapiens
Source: ChEA3 tissue library, fibroblast
Content: genes co-expressed with the factor in samples of this tissue

Co-expressed genes (300):
MAB21L1, TBX3, MEIS1, ARMC9, PCDHGA8, MYLK, HOXA13, PTGR3, SIM1, GRIK2, TSHZ1, INPP4B, TRIM5, VPS26AP1, MDS2, TRBJ2-2, TRBJ2-1, MT1B, MARK3P3, RAP2B, EYA3, RPS4Y1, TAPBP, DOCK5, TMEM52B,
TCIM, RSPH10B, EEF1GP1, MYO1F, KAT6B, WBP2NL, ITGAE, RSPH10B2, FOXF2, USP53, STAT2, OSR2, TFAP2A, WNT5A, SEC14L4, PRXL2C, RPL3P6, IFITM2, RUNX1T1, MARCKS, GLT8D2, RP11-288E14.2, AP1B1P1, RPL5P32, IYD,
HOXA11, MTND2P8, HIGD1AP9, TRBJ2-2P, RPL5P8, RP11-153M7.3, RP11-169K16.8, RP11-64K7.1, RP11-111F16.2, CCNT2P1, TLE4, USP9Y, RPS16P9, ARID5B, TMEM105, IL23R, RP11-234B24.6, BICC1, DPYSL2, EEF1A1P25, GYG2P1, CTTN, NFAT5, DUSP7, CHP1,
SNX5P1, GAPDHP28, GSTM2, TBC1D27P, CFAP97D1, C2orf81, TRA2A, AR, AC018738.2, EYS, OSER1, RPS26P43, CTB-134H23.3, GOLGA6L1, PDE6A, CSNK1A1, AC240274.1, SPCS2P4, GAPDHP74, CFAP107, RP11-371A22.1, RP1-278E11.3, PSME2P2, MASP1, GLUD1P5,
ELF5, IKZF3, PTPN7, RUNX1, RP11-267J23.4, COL28A1, SAMD8, EHD3, CYP4F62P, SLIT2, AC018892.3, MTCO1P14, OR10Y1P, CEACAM22P, DNAAF1, ZFY, WHAMMP3, FAM114A1, DENND2B, SEC31A, RPL21P111, RPL5P11, LUM, EIF1AY, CLDN20,
BTF3P6, ATXN2, KLRC1, RP11-352E6.2, MYLKP1, VSIG1, NBPF17P, ZFP36L2, TRPV1, RP11-715F3.1, CFAP221, RPL21P4, ZDHHC8BP, TWSG1, NYAP2, PIWIL1, IFITM3, RP11-9D8.1, TCERG1L, TBL1XR1, RPL5P6, SERPINB1, RPL37P4, ANO4, CYP4F8,
SLC16A4, DDX3Y, ATP5F1EP2, PIGBOS1, RPL21P127, RP11-702C7.2, PRSS40A, LYL1, HSPB3, ZNF337, SLFN12, RASSF6, ESR2, UBE2B, GGT6, LCLAT1, SFTPB, PRRG4, RPL3P11, TXLNA, WASHC2EP, SEPTIN2P1, MT-CO2, RPL35AP35, CIROZ,
RP11-85G20.2, AC017081.1, AC017081.3, RP11-666A8.11, DUOX1, RP11-307A17.2, CTD-2501B8.1, FMC1, C6orf62, RHOQP3, FUT6, N4BP2L2, TLK1, DNAJC22, HNRNPA1P6, CD300LG, CLK4, GOLGA6L4, NLRP12, OTUD6A, MTCO1P18, CNKSR3, VAMP5, PDXDC2P, MTCO2P2,
PPP1CB, SGSM1, RBMS3, PAN3, TERB1, XKR9, CTC-281F24.3, RP11-665C16.9, CNOT2, FNIP1, ADAMTS1, LILRA6, CABP4, CCL22, NBPF14, VPS53, NR2F2, TCAF2, SNX30, PSG10P, AL354828.2, GP2, AL353898.1, RP11-410L14.1, HIPK4,
DKK1, CLEC7A, EEF1A1P2, PIP4K2A, EGR1, PRR19, TCF23, BLOC1S3, RP11-1017G21.3, RP11-74M13.4, UBL4B, RP11-466F5.6, GDPD4, FGF22, RP1L1, TCF4, C4BPB, ELF1, C6orf163, RP4-675G8.3, ORAI3, WHAMM, ANKDD1A, C16orf82, KRT42P,
NOS2P3, DENND6B, GLRXP3, RP11-263C16.2, ZNF396, SLC47A2, RP11-378G13.2, AC156455.2, ALDOAP2, RP5-1000K24.2, RPSAP53, IAH1, MBD5, RPL5P3, ATP5MGL, HMGB1P41, BOLL, APOBEC3F, CNP, APPL2, LPAR6, PGM5P2, PDILT, P2RX7, MTCO1P3,
IARS2P1, RP5-1099C19.2, AC079834.1, SEC22B, AGXT, GIPR, HSP90AA6P, SEC14L6, AP002962.1, FCRL2, WHAMMP2, TMEM191C, WNT9B, LAP3P2, GSG1, CPHL1P, PBLD, FAM47E, RWDD2B, MTCYBP16, TMEM106A, NUB1, PDGFC, SSX2IP, CTC-498M16.3

Transcription factor: TBX5 (T-box transcription factor 5)
